leiden
Homo sapiens, Harmonizome dataset GeneRIF Biological Term Annotations

Set type: biological term
Association: gene-biological term associations from literature-supported statements describing functions of genes
Measurement: association by literature curation

Genes (23):
- ABO (ABO, alpha 1-3-N-acetylgalactosaminyltransferase and alpha 1-3-galactosyltransferase)
- ACE (angiotensin I converting enzyme)
- ANXA5 (annexin A5)
- APOE (apolipoprotein E)
- CPB2 (carboxypeptidase B2)
- CYP2C9 (cytochrome P450 family 2 subfamily C member 9)
- F10 (coagulation factor X)
- F2 (coagulation factor II, thrombin)
- F5 (coagulation factor V)
- F8 (coagulation factor VIII)
- G6PD (glucose-6-phosphate dehydrogenase)
- ITGB3 (integrin subunit beta 3)
- JAK2 (Janus kinase 2)
- MTHFR (methylenetetrahydrofolate reductase)
- PROC (protein C, inactivator of coagulation factors Va and VIIIa)
- PROCR (protein C receptor)
- PROS1 (protein S)
- PROZ (protein Z, vitamin K dependent plasma glycoprotein)
- SERPINA10 (serpin family A member 10)
- SERPINC1 (serpin family C member 1)
- SERPINE1 (serpin family E member 1)
- TFPI (tissue factor pathway inhibitor)
- VKORC1 (vitamin K epoxide reductase complex subunit 1)
